Organism: Homo sapiens
Source: Enrichr library Rummagene kinases
Set type: gene sets mined from supplementary tables of open-access papers
Resource: https://rummagene.com/

Genes (51):
AGRN, ANLN, BATF2, CCNA1, CFH, CMPK2, DHX58, EPSTI1, EXOC3L1, FLT4, HELZ2, HTRA4, IFI27, IFI27L1, IFI27L2, IFI35, IFI44, IFI44L, IFIH1, IFIT1, IFIT1B, IFIT2, IFIT3, ISG15, KLRC4-KLRK1,
KLRK1, LY6E, MT1X, MT2A, MX1, MX2, NALF2, NPTX1, OAS1, OAS2, OAS3, OASL, OTOF, PARP14, PER1, PLSCR1, RAVER2, RSAD2, SACK1A, SAMD9L, SOCS1, SULT1A1, SULT1A2, SULT1A3, SULT1A4,
ZCCHC2

Set: PMC7285612-41927 2020 125 MOESM2 ESM.xlsx-DM-Unnamed 6 DMPK
Study: PMC7285612
